Organism: Homo sapiens
Source: miEAA, NPInter mature

microRNAs (16):
hsa-miR-1226-3p, hsa-miR-124-3p, hsa-miR-149-3p, hsa-miR-188-3p, hsa-miR-296-3p, hsa-miR-324-3p, hsa-miR-339-5p, hsa-miR-34a-3p, hsa-miR-34c-5p, hsa-miR-362-5p, hsa-miR-4313, hsa-miR-449a, hsa-miR-449b-3p, hsa-miR-506-3p, hsa-miR-512-3p, hsa-miR-6866-3p

microRNA set: SLC25A39
